Organism: Drosophila melanogaster
Source: FlyEnrichr library GO Biological Process GeneRIF Predicted zscore
Set type: genes predicted for the term from their co-expression with genes already linked to it

Genes (21):
- feo (fascetto)
- Blm (Bloom syndrome helicase)
- Nup154 (Nucleoporin 154kD)
- Sas-4 (Spindle assembly abnormal 4)
- Klp67A (Kinesin-like protein at 67A)
- Cenp-C (Centromeric protein-C)
- Nup358 (Nucleoporin 358kD)
- ana1 (anastral spindle 1)
- NSD (Nuclear receptor binding SET domain protein)
- Mgtor (Megator)
- Mcm10 (Minichromosome maintenance 10)
- asl (asterless)
- dup (double parked)
- mud (mushroom body defect)
- CoRest (CoRest)
- polybromo (polybromo)
- mus101 (mutagen-sensitive 101)
- Mcm2 (Minichromosome maintenance 2)
- mu2 (mutator 2)
- Marcal1 (Marcal1)
- rig (rigor mortis)

Gene list: attachment of mitotic spindle microtubules to kinetochore (GO:0051315)
